Set: MP_ABSENT_NEUROCRANIUM
Species: Mus musculus
Database: MSigDB 2026.2.Mm, Mammalian Phenotype Ontology
Description: missing bones of the skull enclosing the brain
Exact source: MP:0000075

Members (11):
Alx1, Apaf1, Foxc1, Gli3, Hspg2, Ift140, Lama5, Morc2a, Ndst1, Scube1, Shroom3
